Organism: Homo sapiens
Source: Harmonizome
Chemical ligand-receptor interactions curated by experts

pregnenolone sulphate: GLRA1, GLRA2, GLRB, TRPM1, TRPM3
pirinixic acid: PPARA
  An aryl sulfide that has formula C14H14ClN3O2S. (Chemical Entities of Biological Interest Ontology, CHEBI_32509)
phenylacetyl-Arg-Val-Arg-4-amidinobenzylamide: FURIN
teriparatide: PTH1R, PTH2R
L-783483: NR1H2, NR1H3, PPARD, PPARG
etorphine: OPRD1, OPRK1, OPRM1
  An alcohol that has formula C25H33NO4. (Chemical Entities of Biological Interest Ontology, CHEBI_4912)
flutamide: AR
  A (trifluoromethyl)benzene that has formula C11H11F3N2O3. (Chemical Entities of Biological Interest Ontology, CHEBI_5132)
irbesartan: AGTR1, SLC10A1
triazine compound 1: PROKR1, PROKR2
frescolat MGA: TRPM8
afatinib: EGFR
  A quinazoline compound having a 3-chloro-4-fluoroanilino group at the 4-position, a 4-dimethylamino-trans-but-2-enamido group at the 6-position, and an (S)-tetrahydrofuran-3-yloxy group at the 7-position. Used (as its dimaleate salt) for the first-line treatment of patients with metastatic non-small cell lung cancer. (Chemical Entities of Biological Interest Ontology, CHEBI_61390)
JNJ-10191584: HRH4
carprofen: PTGS2
  Propanoic acid in which one of the methylene hydrogens is substituted by a 6-chloro-9H-carbazol-2-yl group. A non-steroidal anti-inflammatory drug, it is no longer used in human medicine but is still used for treatment of arthritis in elderly dogs. (Chemical Entities of Biological Interest Ontology, CHEBI_364453)
lovastatin: HMGCR, NR1I2
  A fatty acid ester that is mevastatin carrying an additional methyl group on the carbobicyclic skeleton. It is used in as a antilipemic drug and has been found in fungal species such as Aspergillus terreus and Pleurotus ostreatus (oyster mushroom). (Chemical Entities of Biological Interest Ontology, CHEBI_40303)
E2078: OPRK1
MK-499: KCNH1
phenindione: VKORC1
bevacizumab: VEGFA
probenecid: SLC22A6, SLCO1C1, TRPV2
ranibizumab: VEGFA
2 2'-pyridylisatogen tosylate: P2RY1
betamethasone: NR3C1
  A glucocorticoid that has formula C22H29FO5. (Chemical Entities of Biological Interest Ontology, CHEBI_3077)
compound 4b [PMID:16099654]: GRM1
lauric acid: GPR84
  A straight-chain, twelve-carbon medium-chain saturated fatty acid with strong bactericidal properties; the main fatty acid in coconut oil and palm kernel oil. (Chemical Entities of Biological Interest Ontology, CHEBI_30805)
(+)-menthol: TRPM8
SNAP 398299: GALR2, GALR3
domoic acid: GRIK1, GRIK2, GRIK4, GRIK5
  A L-proline derivative that is L-proline substituted by a carboxymethyl group at position 3 and a 6-carboxyhepta-2,4-dien-2-yl group at position 4. It is an analog of kainic acid and is the neurotoxin associated with the amnesic shellfish poisoning (ASP). (Chemical Entities of Biological Interest Ontology, CHEBI_34727)
vicriviroc: CCR5
brentuximab vedotin: TNFRSF8
fMet-Ile-Val-Ile-Leu: FPR1

Collection: Guide to Pharmacology Chemical Ligands of Receptors
